# Hnf1a (HNF1 homeobox A)

Organism: Rattus norvegicus
Source: TFLink, small-scale evidence

Targets (2):
- Gjb1 (gap junction protein, beta 1)
- Sult2a6 (sulfotransferase family 2A, dehydroepiandrosterone (DHEA)-preferring, member 6)
